# coronary artery smooth muscle

Organism: Homo sapiens
Source: Harmonizome dataset TISSUES Text-mining Tissue Protein Expression Evidence Scores
Set type: tissue
Association: protein-tissue associations from automated text-mining of biomedical literature
Measurement: association by text-mining

Genes (158):
RASL11B, EDN1, CSN3, PDGFB, ATP2A2, GPR79P, CCDC80, INPP1, SEC14L2, AAMP, VCL, THBS1, STIM1, EDNRA, MYH11, PTGIR, CX3CR1, PPP1R12A, LSM1, IDI1, FN1, C1GALT1C1, RANGAP1, S1PR2, CMA1,
F2RL1, F2R, CX3CL1, IGFBP4, NOTCH3, PPP1R1A, KCNMA1, MYL12A, BMPER, IGF1, MYOCD, EFEMP2, MMP2, CAT, CDH11, NOTCH4, SMTN, MTOR, LAMC1, ATF5, JAG1, PPARG, TNF, IL1B, DECR1,
HADHB, MYH10, NPPA, ITGB4, CCND1, MBTPS1, PAPPA, APOE, MMP26, TCF21, NOX3, AKT1, CCL2, MARCKS, P2RY2, BLVRA, SLC25A16, GPER1, ESR1, TRPC1, YY1, FLOT2, F3, RPS6KB1, HIF1A,
ADM, SOD2, OLR1, PTGS2, PRP4K, PDGFD, CALD1, TLK1, APLP2, EDNRB, XBP1, CALM3, CALM2, CALM1, CCR2, FGF2, BSG, PCNA, STK4, IGLV2-8, MAP4K5, ATP2B1, THBD, ORAI1, PRKD3,
CYSLTR2, PLK4, BCAR1, CAV1, DNAH8, SCARB2, MGAM, KNG1, HNRNPK, PDGFC, MMP9, PDGFRB, DROSHA, VDR, JUN, PLN, DIO1, HTR2C, COASY, CD36, CRP, IL33, MCAM, TBXAS1, SLC22A1,
SRRM1, AKT3, E2F1, INS, VEGFA, P2RY6, CDK2, CYP24A1, CDKN1B, STAT1, RAMP2, RAMP1, CXCR6, SCARB1, HMGCR, RIPK4, TIMP1, NR4A1, SERPINE1, SOCS3, TGFB3, ITGB8, TOB1, HEY1, ITGB6,
PXN, TRPM7, ANXA5, EREG, DCN, MARK2, FOS, ITGB7
